PMC3789264 F6
Homo sapiens, Enrichr library PFOCR Pathways 2023

Study: PMC3789264
Set type: genes read from a pathway figure of a published paper
Resource: https://pfocr.wikipathways.org/

Genes (16):
- ANXA6 (annexin A6)
- ARMCX2 (armadillo repeat containing X-linked 2)
- ATPAF1 (ATP synthase mitochondrial F1 complex assembly factor 1)
- EP300 (EP300 lysine acetyltransferase)
- H1-3 (H1.3 linker histone, cluster member)
- H1-6 (H1.6 linker histone, cluster member)
- H1F6
- HMGN5 (high mobility group nucleosome binding domain 5)
- MSTO1 (misato mitochondrial distribution and morphology regulator 1)
- PSME3IP1 (proteasome activator subunit 3 interacting protein 1)
- SCRN1 (secernin 1)
- SLC26A6 (solute carrier family 26 member 6)
- TMEM131 (transmembrane protein 131)
- VIM (vimentin)
- ZFP358
- ZNF358 (zinc finger protein 358)
